Sertoli cell tumor
Mus musculus, Rat Genome Database disease ontology annotations

A sex cord-gonadal stromal tumor characterized by excessive proliferation of Sertoli cells.

Identifier: DOID:3577
Synonyms: tubular androblastoma
Parent terms: is a sex cord-gonadal stromal tumor
Evidence codes: IDA direct assay; ISO sequence orthology

Genes annotated directly (2):
- Inha (inhibin alpha): IDA PMID:10602485
- Prkar1a (protein kinase, cAMP dependent regulatory, type I, alpha): ISO from ClinVar PMID:11115848
